Set: Tryptanthrin CTD 00002057
Species: Homo sapiens
Database: Enrichr library DSigDB
Set type: genes related to a drug: targets, kinase assay hits, perturbation signatures and literature links
Resource: http://tanlab.ucdenver.edu/DSigDB/DSigDBv1.0/

Genes (26):
ABCB1, AHR, CALCA, CCND1, CCND3, CDK4, CDK6, GAP43, GMNN, HCRTR1, HTT, MAP2, MAPT, MPI, MYCN, NEFH, NFE2L2, NR1I2, NR5A1, NR5A2, PAFAH2, PTGER2, SST, TDP1, TOP1,
TP53
